# mesothelial

Organism: Homo sapiens
Source: Harmonizome dataset GeneRIF Biological Term Annotations
Set type: biological term
Association: gene-biological term associations from literature-supported statements describing functions of genes
Measurement: association by literature curation

Genes (77):
AQP3, BIRC5, CA9, CADM1, CALB2, CCL2, CCL5, CCN2, CD276, CD44, CDH1, CDKN2A, CFLAR, CHRFAM7A, COL18A1, CREB1, CSF1, CTNNB1, CXCL10, CXCL8, DDX39A, DPP4, F2R, F3, FAS,
FGF9, FN1, GMNN, GSK3B, HMGB1, HSPA1A, ICAM1, IGF2BP3, IL1R1, IL6, IL6R, ITGA4, ITGA6, ITGB1, LGALS1, LGALS3, LRRN4, MAP3K7, MAPK14, MAPK8, MCM7, MIR145, MIR34A, MIR34B, MIR34C,
MIR589, MUC1, MUC16, MUC4, NEWENTRY, NFAT5, NFKB1, NLRP3, NOTCH1, OSM, PLAT, RHOA, RIGI, SERPINE1, SLC16A1, SLC16A4, SLC2A1, TERT, TGFB1, TIMP1, TOP2A, UPK3B, VCAM1, VEGFA, VTN,
WT1, XIAP
